GO term: low-density lipoprotein particle
Species: Bos taurus
Database: Gene Ontology annotations
Description: A lipoprotein particle, rich in cholesterol esters and low in triglycerides that is typically composed of APOB100 and APOE and has a density of 1.02-1.06 g/ml and a diameter of between 20-25 nm. LDL particles are formed from VLDL particles (via IDL) by the loss of triglyceride and gain of cholesterol ester. They transport endogenous cholesterol (and to some extent triglycerides) from peripheral tissues back to the liver.
Identifier: GO:0034362
Synonyms: LDL complex; LDL particle; low-density lipoprotein complex
Parent terms: is a plasma lipoprotein particle
Aspect: cellular component
Evidence codes: IBA biological aspect of ancestor; IEA electronic annotation; ISS sequence or structural similarity

Genes annotated directly (6):
- PLA2G7 (phospholipase A2 group VII): part of, ISS
- APOA1 (apolipoprotein A1): part of, IBA
- APOC2 (apolipoprotein C2): part of, IEA; IBA
- APOE (apolipoprotein E): part of, IBA; IEA; ISS
- APOA4 (apolipoprotein A4): part of, IBA
- APOB (apolipoprotein B): part of, IBA; IEA
